Organism: Homo sapiens
Source: Enrichr library DisGeNET
Set type: genes associated with a disease
Resource: https://www.disgenet.org

Genes (49):
- ACE (angiotensin I converting enzyme)
- AGT (angiotensinogen)
- ALB (albumin)
- ANGPT1 (angiopoietin 1)
- ANGPT2 (angiopoietin 2)
- APOA1 (apolipoprotein A1)
- CCL1 (C-C motif chemokine ligand 1)
- CCL13 (C-C motif chemokine ligand 13)
- CCL7 (C-C motif chemokine ligand 7)
- CD36 (CD36 molecule (CD36 blood group))
- CD59 (CD59 molecule (CD59 blood group))
- CFH (complement factor H)
- CX3CL1 (C-X3-C motif chemokine ligand 1)
- CX3CR1 (C-X3-C motif chemokine receptor 1)
- CYP11A1 (cytochrome P450 family 11 subfamily A member 1)
- CYP27B1 (cytochrome P450 family 27 subfamily B member 1)
- CYP3A43 (cytochrome P450 family 3 subfamily A member 43)
- CYP3A5 (cytochrome P450 family 3 subfamily A member 5)
- DDIT3 (DNA damage inducible transcript 3)
- DES (desmin)
- EDN1 (endothelin 1)
- EDNRB (endothelin receptor type B)
- F2 (coagulation factor II, thrombin)
- HAVCR1 (hepatitis A virus cellular receptor 1)
- HBEGF (heparin binding EGF like growth factor)
- HPSE (heparanase)
- ICAM1 (intercellular adhesion molecule 1)
- IL1B (interleukin 1 beta)
- ITGB2 (integrin subunit beta 2)
- LAMB2 (laminin subunit beta 2)
- LGALSL (galectin like)
- LRP2 (LDL receptor related protein 2)
- MYOC (myocilin)
- NDST1 (N-deacetylase and N-sulfotransferase 1)
- NES (nestin)
- NPHS1 (NPHS1 adhesion molecule, nephrin)
- NPHS2 (NPHS2 stomatin family member, podocin)
- NPPA (natriuretic peptide A)
- NPPB (natriuretic peptide B)
- OLFM1 (olfactomedin 1)
- PDPN (podoplanin)
- PTPRU (protein tyrosine phosphatase receptor type U)
- REN (renin)
- SOD1 (superoxide dismutase 1)
- SREBF2 (sterol regulatory element binding transcription factor 2)
- STAR (steroidogenic acute regulatory protein)
- TNFSF10 (TNF superfamily member 10)
- TRPC6 (transient receptor potential cation channel subfamily C member 6)
- VIM (vimentin)

Gene list: Nephrosis
